microRNA set: Epithelial to mesenchymal transition in colorectal cancer
Species: Homo sapiens
Database: miEAA, miRPathDB WikiPathways mature

microRNAs (113):
hsa-miR-6834-5p, hsa-miR-574-3p, hsa-miR-205-5p, hsa-miR-124-3p, hsa-miR-138-5p, hsa-miR-6759-3p, hsa-miR-196b-3p, hsa-miR-200c-3p, hsa-miR-378d, hsa-miR-206, hsa-miR-4689, hsa-miR-22-3p, hsa-miR-142-5p, hsa-miR-125a-5p, hsa-miR-224-5p, hsa-miR-199a-5p, hsa-miR-200a-3p, hsa-miR-892b, hsa-miR-128-3p, hsa-miR-143-3p, hsa-miR-451a, hsa-miR-429, hsa-miR-410-3p, hsa-miR-1268a, hsa-miR-195-5p,
hsa-miR-101-3p, hsa-miR-3972, hsa-miR-378h, hsa-miR-4799-5p, hsa-miR-139-5p, hsa-miR-15b-5p, hsa-miR-585-3p, hsa-miR-625-3p, hsa-miR-376c-3p, hsa-miR-144-3p, hsa-miR-141-3p, hsa-miR-708-5p, hsa-miR-105-5p, hsa-miR-15a-5p, hsa-miR-29b-1-5p, hsa-miR-543, hsa-miR-27a-3p, hsa-miR-591, hsa-miR-3134, hsa-miR-9-5p, hsa-miR-30c-5p, hsa-miR-5092, hsa-miR-491-5p, hsa-miR-433-5p, hsa-miR-937-3p,
hsa-miR-378i, hsa-miR-21-5p, hsa-miR-34a-5p, hsa-miR-125b-5p, hsa-miR-29b-3p, hsa-miR-4643, hsa-miR-212-3p, hsa-miR-216b-5p, hsa-miR-4789-5p, hsa-miR-487b-3p, hsa-miR-8083, hsa-miR-30a-5p, hsa-miR-1202, hsa-miR-27b-3p, hsa-miR-126-3p, hsa-miR-18a-5p, hsa-miR-138-1-3p, hsa-miR-374b-5p, hsa-miR-5089-3p, hsa-miR-497-5p, hsa-miR-8070, hsa-miR-486-5p, hsa-miR-378a-3p, hsa-miR-6806-5p, hsa-miR-148a-3p,
hsa-miR-214-3p, hsa-miR-152-3p, hsa-miR-1268b, hsa-miR-145-5p, hsa-miR-29a-3p, hsa-miR-154-5p, hsa-miR-6789-5p, hsa-miR-146a-5p, hsa-miR-9-3p, hsa-let-7f-2-3p, hsa-miR-378f, hsa-miR-29c-3p, hsa-miR-888-5p, hsa-miR-4632-3p, hsa-miR-424-5p, hsa-miR-204-5p, hsa-miR-188-5p, hsa-miR-422a, hsa-miR-19a-3p, hsa-miR-132-3p, hsa-miR-6085, hsa-miR-590-5p, hsa-miR-7-5p, hsa-miR-663a, hsa-miR-155-5p,
hsa-miR-200b-3p, hsa-miR-6770-3p, hsa-miR-5003-5p, hsa-miR-181a-5p, hsa-miR-34b-3p, hsa-miR-433-3p, hsa-miR-6813-5p, hsa-miR-378e, hsa-miR-34c-5p, hsa-miR-494-3p, hsa-miR-203a-3p, hsa-miR-2861, hsa-miR-6831-3p
